Elevated serum 11-deoxycortisol
Homo sapiens, Human Phenotype Ontology gene annotations

Increased concentration of 11-deoxycortisol in the circulation. 11-deoxycorticosterone, which is also known as simply deoxycorticosterone and 21-hydroxyprogesterone, is a steroid hormore that is produces in the adrenals and is a precursor to aldosterone.

Identifier: HP:0025436
Synonyms: Elevated serum 21-hydroxyprogesterone; Elevated serum deoxycorticosterone
Parent terms: is a Increased circulating cortisol level

Genes with this phenotype in their diseases (11):
- CDKN2A (cyclin dependent kinase inhibitor 2A): Adrenocortical carcinoma (ORPHA:1501, frequent)
- CTNNB1 (catenin beta 1): Adrenocortical carcinoma (ORPHA:1501, frequent)
- CYP11B1 (cytochrome P450 family 11 subfamily B member 1): congenital adrenal hyperplasia due to 11-beta-hydroxylase deficiency (OMIM:202010, 7/7)
- CYP11B2 (cytochrome P450 family 11 subfamily B member 2): Early-onset familial hypoaldosteronism (ORPHA:556030, frequent)
- H6PD (hexose-6-phosphate dehydrogenase/glucose 1-dehydrogenase): Hyperandrogenism due to cortisone reductase deficiency (ORPHA:168588, frequent)
- HSD11B1 (hydroxysteroid 11-beta dehydrogenase 1): Hyperandrogenism due to cortisone reductase deficiency (ORPHA:168588, frequent)
- POR (cytochrome p450 oxidoreductase): Antley-Bixler syndrome with genital anomalies and disordered steroidogenesis (OMIM:201750, 1/3)
- PRKAR1A (protein kinase cAMP-dependent type I regulatory subunit alpha): Adrenocortical carcinoma (ORPHA:1501, frequent)
- TERT (telomerase reverse transcriptase): Adrenocortical carcinoma (ORPHA:1501, frequent)
- TP53 (tumor protein p53): Adrenocortical carcinoma (ORPHA:1501, frequent)
- ZNRF3 (zinc and ring finger 3): Adrenocortical carcinoma (ORPHA:1501, frequent)
